Compounds and their targets, Probes & Drugs
Organism: Homo sapiens

SIAIS178: ABL1 (inhibitor; biochemical pActivity 9.46); BCR (cellular pActivity 9.46)
PD194128: ABL1 (inhibitor; covalent)
PD195177: ABL1 (inhibitor; covalent)
AZD-0424: ABL1 (inhibitor; drug target)
Firsocostat: ACACA (allosteric modulator, inhibitor; biochemical pActivity 8.68; cellular pActivity 8.36); ACACB (allosteric modulator, inhibitor; biochemical pActivity 8.21)
TRALKOXYDIM: ACACA (biochemical pActivity 4.4)
TEPRALOXYDIM: ACACA (biochemical pActivity 4.4)
BEMPEDOIC ACID: ACACA (biochemical pActivity 4.54); ACACB (biochemical pActivity 4.54); ACLY (inhibitor; biochemical pActivity 5.7; drug target)
CHEMBL3110081: ACACA (biochemical pActivity 5.34); ACACB (biochemical pActivity 7.43; cellular pActivity 7.41)
CP-640186: ACACA (biochemical pActivity 5.67); ACACB (biochemical pActivity 7.11)
A-80040: ACACA (biochemical pActivity 6.0; cellular pActivity 6.0); ACACB (biochemical pActivity 7.12; cellular pActivity 7.1)
PD120507: ACACA (biochemical pActivity 6.72; cellular pActivity 6.72); ACACB (biochemical pActivity 6.96; cellular pActivity 7.52)
PF-05175157: ACACA (biochemical pActivity 7.29); ACACB (inhibitor; biochemical pActivity 7.42)
ACC1/2-IN-2: ACACA (biochemical pActivity 7.63); ACACB (cellular pActivity 7.32)
ND-646: ACACA (biochemical pActivity 9.43); ACACB (biochemical pActivity 8.36)
Olumacostat glasaretil: ACACA (inhibitor; drug target); ACACB (inhibitor; drug target)
PF-05175157: ACACB (biochemical pActivity 8.0); ACACA (biochemical pActivity 7.92)
MK-4074: ACACB (biochemical pActivity 8.52); ACACA (biochemical pActivity 8.52)
hACC2-IN-1: ACACB (cellular pActivity 5.6)
CP-640186: ACACB (inhibitor; biochemical pActivity 7.42; cellular pActivity 7.29); ACACA (inhibitor; biochemical pActivity 6.39; cellular pActivity 6.22)
A-908292: ACACB (inhibitor; biochemical pActivity 7.64; cellular pActivity 7.42)
compound 21 [PMID: 23981033]: ACACB (inhibitor; biochemical pActivity 8.4; cellular pActivity 8.28); ACACA (inhibitor; biochemical pActivity 8.0; cellular pActivity 7.7)
CI-999: ACAT (biochemical pActivity 5.34); SOAT1 (biochemical pActivity 5.28)
PACTIMIBE: ACAT (biochemical pActivity 5.92); SOAT2 (biochemical pActivity 5.52); SOAT1 (inhibitor; biochemical pActivity 5.31; cellular pActivity 6.14; drug target)
E-5324: ACAT (biochemical pActivity 6.93); ACAT1 (biochemical pActivity 7.01)
FR-186054: ACAT (biochemical pActivity 7.0)
PD161336: ACAT (biochemical pActivity 7.17)
FR 190809: ACAT (biochemical pActivity 7.35)
FR-182980: ACAT (biochemical pActivity 7.52)
KF 17828: ACAT (biochemical pActivity 7.64)
RP-64477: ACAT1 (biochemical pActivity 6.95)
ELDACIMIBE: ACAT1 (biochemical pActivity 7.52)
PMID16242323C18b: ACAT1 (inhibitor; biochemical pActivity 6.17)
PMID16242323C26c: ACAT1 (inhibitor; biochemical pActivity 6.27)
PMID16242323C26a: ACAT1 (inhibitor; biochemical pActivity 6.34)
K-604: ACAT1 (inhibitor; biochemical pActivity 6.35); SOAT1 (biochemical pActivity 6.35); ACAT2 (inhibitor)
PMID16242323C26b: ACAT1 (inhibitor; biochemical pActivity 6.37); SOAT1 (biochemical pActivity 6.37)
PMID16242323C18a: ACAT1 (inhibitor; biochemical pActivity 6.42); SOAT1 (biochemical pActivity 6.42)
PMID16242323C22c: ACAT1 (inhibitor; biochemical pActivity 7.21)
PMID16242323C22d: ACAT1 (inhibitor; biochemical pActivity 7.37)
